Organism: Homo sapiens
Source: Harmonizome dataset TISSUES Text-mining Tissue Protein Expression Evidence Scores
Set type: tissue
Association: protein-tissue associations from automated text-mining of biomedical literature
Measurement: association by text-mining

Genes (706):
TPM1, MAPT, TTN, RAD51, GSN, NEB, PFN4, SEPTIN5, PFN2, PFN1, CALD1, FMN1, TNNT2, DES, DNAH8, BFSP2, SEPTIN7, NEFM, PHF1, NEFH, GFAP, POTEI, RAD52, ACT, POTEF,
MYBPC2, VCL, CALM3, CALM2, CALM1, MYBPC3, MYLK, ACTG2, MYO5A, TNNI3, TMOD4, TMOD1, DNM2, ACTA2, MYL12A, MAP2, MGAM, FSCN1, ACTA1, TPM2, ACTG1, FN1, MAP4, CARMIL1, MYOM2,
YWHAQ, TPR, KRT8, PLS1, VASP, SYNM, DSP, WAS, CHMP4B, CHMP4A, KRT81, FSCN2, LAMB3, FSCN3, ACTB, KRT18, NEBL, BFSP1, KRT86, MND1, COL17A1, PHF6, PABPN1, DIAPH3, RANBP2,
SEPTIN6, SEPTIN9, CRYAB, TPM3, DMC1, TMSB4X, DCTN1, CDK5, SEPTIN11, MSH6, ACTR2, VPS4A, TMOD3, GSK3B, CDH23, COBL, LARP6, KRT14, CFL2, COL7A1, GAN, SEPTIN12, FLG, DNASE1, CDC42,
PCDH15, LAMC2, MPG, CTTN, NEXN, CHMP3, TUBA1A, NUP153, KRT1, TNNI1, MYO6, ENO2, TNNT1, TNNT3, LYZ, NFYB, PTPA, JUP, MYH6, EPB41, RECQL5, NUP214, ANLN, NUMA1, DMD,
INA, RAD54B, BRCA2, ALPG, TWF2, CHMP6, ALPP, ALPL, TEKT2, CTPS1, OGT, SEPTIN3, PSMC3IP, TPM4, RGPD3, JMY, HAP1, ZP1, MYL2, MYH9, MYO1B, NES, VIM, WDR1, SMARCA4,
MYO1A, TNNI2, INF2, MYO10, MAP1B, SNCB, PRNP, MYPN, KBTBD13, WHAMM, PHF12, KRT9, APOE, XRCC4, ANK1, ZP4, MITD1, FLII, MYOZ1, HELQ, APP, SEPTIN2, MYOT, TBCCD1, SCAMP3,
TCAP, TTBK1, MYBPH, UTRN, KRT5, PPL, LMOD3, SYP, SMARCA2, PXN, KRT10, CSN1S1, PPP1R12A, DMTN, DCN, ANKK1, NGF, EZR, MAVS, MYO1C, F2, ARPC2, NHEJ1, ZP2, FTL,
FTH1, GC, FHOD1, ALB, NT5C1B, PSEN1, ACP3, CORO1B, CDH1, RAD54L, SMARCA1, KRT16, F8, RDM1, FLNA, NUP98, ZYX, ACTN2, MYH11, ELN, CD44, MYLK3, PPP1R18, CALCA, NID1,
CFL1, LMNB2, FLNC, RAC1, KRT6A, FMN2, TEKT4, ASPDH, MB, LGTN, TRIP10, SRRM1, SEPTIN14, TRIP12, RAC3, SEPTIN8, UNC45B, RDX, ACTC1, EMD, ACTR1A, SRC, CAPZB, MSN, TAC1,
MYL6, ZNF335, CRYGS, MYBPC1, TCHH, IGKV1-17, RIGI, CHMP2A, SLIRP, MAPRE1, KRT7, C16orf82, BGN, KRTAP8-1, SDSL, MYH1, HSPA4, MYOM1, SDC2, RARA, TEKT1, MYL3, PARG, TSPO, FMNL1,
TMEM114, MYPOP, SPIRE1, LMNA, S100A4, FMNL3, MYH2, RHOF, MBTPS2, LBR, SYCP2L, WASH7P, DBN1, GUSB, WASHC1, CSNK2A1, DST, ESPN, TRPV1, RAD51AP1, KDELR1, WASH6P, DCTN2, INS, SALL4,
CD99, LAMA3, DIAPH2, CA2, CACTIN, DSG1, KNG1, MEFV, DNM1L, MYO1E, SNCAIP, KAT2B, PLEC, FBN2, MBP, TJP1, ATP11A, MYL9, MFAP2, BAIAP2, MCM8, DSTN, PCNA, PFKM, CDK1,
ITGB4, TGM1, SAP30, MYOM3, CASP3, CRYBB1, VILL, NUP62, TEKT3, MAPK13, LIG4, GLUL, KRT19, RANGAP1, HTRA1, TTR, ANKRD2, EFHC2, HSF4, VWF, LMNB1, EXO1, XPO1, CDH2, SNRNP40,
PAK1, AKT1, HNRNPDL, NUP107, RAD51C, CBS, B3GAT1, USP9X, SYN1, RNASE1, CRYBG1, KIF1A, ZP3, ROCK1, COA8, RAD18, CD2AP, EEF1A1, ANXA2, ITGA6, NDUFA12, MFN2, SNCG, PLK1, CNN1,
FBN1, PKN1, TNC, MMUT, HNRNPC, SMTN, NCKIPSD, AATF, MYOD1, AURKB, XRCC3, CASP6, NMS, NPS, TNF, XRCC2, SPATA22, ROCK1P1, DNAJB1, HSPD1, ACAN, MARCKSL1, MFN1, UBE2V2, MARCKS,
PLAT, MATN1, BRWD1, AIF1, SYCP1, CAST, RD3, CAV1, FGF2, TEKT5, FOS, IFIH1, SYNPO2, KRT6C, RNASEH2A, PES1, PPBPP1, LIMA1, SOD2, CRYAA, ZNF197, GLE1, CD34, AMPH, EIF6,
PLS3, POLL, LAMP1, NDUFB11, KITLG, MMP2, CXCL17, RAB11FIP3, LMOD2, SEPTIN4, CLPX, CRYBB2, TOP1, CTSL, MMP9, SSNA1, DEDD2, ALYREF, DEDD, ACHE, PRC1, WASL, HSPA9, TUBA3D, RBFOX3,
SEPTIN1, EIF3G, PLN, CHGA, TMSB10, CAPG, RAB9A, OCLN, JUN, TECTB, SLC3A2, CD79A, SH3GLB2, CAT, MRE11, EEF2, S100B, LATS1, ACTR3, BAG2, DDX47, TUBA3C, TSGA10, CIB3, KRT39,
OPRM1, PALB2, OTUB2, MYO9B, WRNIP1, EPS8, PAK3, KRT17, LTF, CDC42EP4, USH1G, JMJD6, CDC14A, FABP9, MARCHF7, CAPN3, PTMS, HSPA8, ASIC3, KRT6B, TRIM32, ARL8B, PPP1R14A, FTCD, GAPDH,
GSK3A, CRYBB3, GNB4, SST, USP13, DHRS2, DBR1, TNFRSF14, AMPD3, SVIL, OOSP1, ACTN1, RCSD1, PIN1, TRIM24, ARHGAP1, SNORA29, SPTB, TP53, DNMT3L, CRYBA2, PHACTR4, CPAMD8, NBPF1, CRADD,
ARPP21, YME1L1, NEFL, MYO9A, CASQ1, MYO7A, CHMP4C, CSRP3, PLIN4, PDYN, KRT13, ITGB1, HSPB1, SNCA, DHX40, GREM2, GRXCR1, SMTNL1, CDC42EP3, SYNPO, RPS16, OPCML, NUP93, FUZ, GMEB1,
SPAST, RAC2, DNAH9, PALLD, POMC, CTTNBP2, RTF1, RNF115, KRT20, SRF, RNF135, PSTPIP1, CS, PPT2, CAPN2, ITGA2, AMPD2, CDCA4, PRPF40B, EEF1A1P6, SRPX, CASP8, MASP1, CILK1, LORICRIN,
CRYBA4, EVL, PCLO, NXF1, RANBP1, TNS1, BCHE, ATF3, IL1B, NUTF2, ILK, IVL, ITGB8, TAGLN, PELO, SET, PCNT, BCS1L, MPRIP, RANBP10, KRT2, MYOG, CLEC3A, RPIA, BDNF,
HDAC6, MYH7, RAP2B, RAB1B, TANC1, SNX9, FYN, LAMB2, SAR1A, DDX19B, KIF5B, CTSS, ARF3, ETV7, CNR1, ARHGAP8, RTKN, PKM, LCMT2, CDC42EP5, SCIN, CD68, LUM, WARS1, BLOC1S2,
SNX3, RTP1, WRAP73, PPP1R9B, HDX, ARHGEF18, SEBOX, PDHX, EXOC6B, CSH1, CLEC2B, OBSCN, TENT5D, CLEC10A, CLASP1, AMPD1, THY1, HSP90AA1, PPP1R12C, IDH2, ARPC1A, GLB1, CASQ2, BAIAP2L1, PTPN3,
B2M, DRC4, CTSD, TPPP, FADD, NEURL1, MEI1, CSH2, CSPG5, MARS1, GOLPH3, ZNF346, NF2, CSNK1D, TGFBI, LDB3, CA4, DIXDC1, MYH13, FRY, TNFRSF1A, CLIP1, CEP135, SYNE3, HTT,
SMN1, BANF1, RPL22, STMN1, ATP12A, TP53INP1, NPEPPS, ADORA1, ATP4A, AQP4, GNPDA1, CCIN, TMOD2, NME6, GJA8, PRDX6, PARP1, SERPINE2, EIF2AK3, SP6, CLPP, UNK, TAGAP, PLEK, SIN3B,
TRPA1, MNS1, SCGB2A1, SERPINB8, ACP2, PLEKHB1

Gene set: phycobiont
Phycobionts are usually green algae, Chlorophyceae, yellow-green algae Xanthophyceae, and some other groups of algae. (BRENDA Tissue and Enzyme Source Ontology, BTO_0001064)
